L-hydroxyproline transmembrane transporter activity (GO:0034590)
Mus musculus, miEAA, GO Annotations indirect mature

microRNAs (4):
mmu-miR-136-5p, mmu-miR-15a-5p, mmu-miR-17-5p, mmu-miR-297a-5p
